Organism: Homo sapiens
Source: ChEA3 tissue library, circulatory
Content: genes co-expressed with the factor in samples of this tissue

Co-expressed genes (300):
CILP, RASL11B, PI16, CDKN2B, SIM2, WNT11, CSDC2, SYTL5, GXYLT2, FBXL22, SH3PXD2A, NKAIN4, NPAS4, TSPAN2, CHST6, ADAM12, KIAA1755, CYS1, DACT3, FBLN5, CLEC18B, DPYSL3, DCLK2, AZIN2, ITGA11,
TSHZ3, PHOX2B, NXPE2, OR10AH1P, RP11-104C4.4, KIF26B, MAMDC2, OR4F1P, INHBE, LANCL2, SERPINE4P, RPE65, GLIS1, CNOT6LP1, RP11-325K19.6, CNN1, MC4R, CTB-60B18.15, OBP2A, RP11-432M8.19, OR52K3P, MFAP3L, THPO, SNX30, CDK14,
IL11, VWA1, LEFTY2, CILP2, AEBP1, GRM1, PMEPA1, RUNX2, CHRD, USP32P1, LL0XNC01-116E7.4, PRKAB2, OR5P2, DACT1, RAB9B, COL4A4, FAM168A, NKX2-2, RPSAP33, UNC5B, SSC5D, MYLKP1, CDH20, FBXL21P, PALLD,
FUT4, RP11-589M4.4, EPHB3, BIRC7, PIWIL4, PHLDB1, PIP5K1P1, GLIPR2, FRS2, RP11-629P16.1, TMEM268, RCC2P5, TRAF5, ATXN1, C3orf80, ADCY7, OR4C4P, USP35, VANGL2, GPC6, COLGALT2, ZNF597, DENND2B, ZNF827, ALDH1L2,
NUAK1, LGR4, PENK, ACOX3, CCN4, VCAN, PDGFC, ALG1L11P, SRP68P3, MTCO2P15, ZNF619P1, LIMS2, COL4A3, RPL23AP60, RP11-259P6.3, PRR5L, LMCD1, VDR, RP11-219A15.1, SLC5A7, SLC30A10, TMEM87B, MRTFA, STSP1, SLC1A4,
MTHFD2P4, OR5AK1P, PKNOX2, DPT, GFRA3, MSRB3, KCTD11, PAK3, GOPC, IGLV4-69, IGHG4, MTRNR2L5, IGKV1-17, IGHV1-69, TGFBI, GPR87, IGHV1-69-2, IGHV3-48, CGB1, COL16A1, KLF7, NT5C1A, AADACL2, SUMO2P8, MMP16,
RP11-707M1.7, RGPD6, ARHGEF40, SRF, AC010967.1, FTH1P15, PLPP1, IL17RD, DNAJC22, CLTCL1, GALNT10, RUSC2, TMEM215, RP11-113C12.4, IGHV3-23, C17orf107, CHAC1, RPL39P29, RP11-145E5.5, MTATP6P24, TPM1, NHS, IGLV1-44, SEZ6L, PTPN21,
RNF217, MTCO1P39, HSD17B6, TEAD1, IGKV4-1, GMFBP1, AC141272.1, RPS6P12, LMO4, MBNL2, CFAP44, RP4-730D4.1, MTHFD2, UTP14C, GLI2, RP11-294C11.2, SHOX2, CHODL, IGHV4-28, STK38L, SCN4B, FERMT2, OR7E7P, RP11-294C11.5, NXPH4,
ENAH, EIF4E2P1, RP11-157L3.3, LL0XNC01-116E7.1, ASNSP1, CTD-2207O23.3, IGKV7-3, UBL3, XYLT1, NTF4, TRPV5, RP11-421K23.1, RP11-597A11.3, SLC6A9, HECTD2, FNDC5, MAGEB3, RP11-451J24.1, ENPP7P7, ADAMTS10, MTND1P19, CREB3L2, SMURF1, EPB41L1, FIBIN,
C3, IGHV4-34, SSPN, TEAD3, LIPG, FAM90A28P, CGB7, GOLIM4, SLC46A2, GLIS3, RP11-173D3.3, PYGO1, NDEL1, FGF11, SERTAD4, MTRNR2L7, HMCN2, NEXN, ZFPM2, BBOF1, CLDN14, PIM1, IGHG3, SNX18P25, RNFT1P3,
NUTF2P8, RAB30, COL6A6, KSR1, MBOAT2, RUNX1, THBS4, GASK1A, SGPL1, NOX3, DLC1, RP11-1113L8.6, CTH, BMPR1A, TEX47, LIPT1P1, TUBE1, RP11-48O20.5, RP11-503I22.2, SEC24D, CLEC18C, IGHJ5, AC026348.1, IGSF10, RP5-1052I5.2,
IGLV3-21, RP11-745I13.1, APC, STK38, RP11-588L15.1, SCN7A, FAM106C, RP11-775L16.1, AP001425.14, IGKV1-27, KL, IGHV3-21, ASPN, TNS1, IGLV3-1, FER, MRAS, CCDC6, CTC-451A6.5, DAAM1, COX5AP2, INHBA, PPIAP32, DYRK2, SPARC

Transcription factor: MEOX1 (mesenchyme homeobox 1)
